Relations of Homo sapiens ACVRL1 in curated interaction databases, through Pathway Commons

ACVRL1 interacts with ACVR1 (IntAct/BioGRID) [PMID 26186194, 28514442, 33961781]; ACVR2A (DIP/HPRD) [PMID 8612709, 10187774]; BAMBI (BioGRID) [PMID 19758997]; CSNK2B (BioGRID) [PMID 19592636]; EIF4E (BioGRID) [PMID 25915158]; ENG (IntAct/DIP/BioGRID) [PMID 10767348, 15702480, 23868260, 28564608]; FKBP1A (BioGRID) [PMID 19592636]; GDF2 (BioGRID) [PMID 17311849, 25237187]; HSP90AA1 (BioGRID) [PMID 21465483]; IGSF1 (BioGRID) [PMID 11266516]; INHBA (BioGRID) [PMID 8242742]; ITGA5 (IntAct) [PMID 22940691]; LRG1 (IntAct/DIP) [PMID 23868260]; NR1H2 (BioGRID) [PMID 12393874]; PDXDC2P (IntAct/BioGRID) [PMID 28514442, 33961781]; PEG10 (BioGRID) [PMID 15611116]; RNF31 (BioGRID) [PMID 34157307]; SLC25A24 (IntAct/BioGRID) [PMID 28514442]; SMAD1 (BioGRID) [PMID 19592636, 34157307]; SNX6 (BioGRID/HPRD) [PMID 11279102]; TGFB1 (DIP/BioGRID/HPRD) [PMID 8242742, 10187774, 10716993]; TGFB3 (DIP/HPRD) [PMID 10187774]; TGFBR1 (BioGRID/HPRD) [PMID 8242742, 14580334]; TGFBR2 (IntAct/DIP/HPRD) [PMID 10187774, 10716993, 23868260]; TGFBRAP1 (HPRD) [PMID 11278302].
ACVRL1 interacts with TSC22D1 (BioGRID) [PMID 21791611]; XIAP (BIND/HPRD) [PMID 11356828].